Organism: Rattus norvegicus
Source: Gene Ontology annotations
Aspect: biological process
Evidence codes: IBA biological aspect of ancestor; IEA electronic annotation; ISO sequence orthology; ISS sequence or structural similarity

Genes annotated directly (7):
- Gata3 (GATA binding protein 3): acts upstream of or within, ISO | involved in, ISO
- Il17ra (interleukin 17 receptor A): acts upstream of or within, ISO
- Il17rb (interleukin 17 receptor B): acts upstream of or within, ISO
- Nlrp3 (NLR family, pyrin domain containing 3): involved in, IEA; ISO
- Prkcz (protein kinase C, zeta): involved in, ISS; ISO
- Rara (retinoic acid receptor, alpha): involved in, IEA; ISO
- Tslp (thymic stromal lymphopoietin): involved in, IBA; ISO

Genes annotated directly: involved in, ISO (6):
- Crlf2 (cytokine receptor-like factor 2)
- Il1rap (interleukin 1 receptor accessory protein)
- Il1rl1 (interleukin 1 receptor-like 1)
- Il33 (interleukin 33)
- Il9 (interleukin 9)
- Pde4d (phosphodiesterase 4D)

GO term: positive regulation of interleukin-5 production
Any process that activates or increases the frequency, rate, or extent of interleukin-5 production.
Identifier: GO:0032754
Synonyms: positive regulation of IL-5 production; up regulation of interleukin-5 production; up-regulation of interleukin-5 production; upregulation of interleukin-5 production
Parent terms: is a positive regulation of cytokine production; is a regulation of interleukin-5 production
Regulates: positively regulates interleukin-5 production
